Relations of Homo sapiens KLF12 in curated interaction databases, through Pathway Commons

KLF12 interacts with ACTR5 (IntAct/BioGRID) [PMID 35140242]; APP (BioGRID) [PMID 21244100, 21832049]; ARID3A (IntAct/BioGRID) [PMID 35140242]; ARID3B (IntAct/BioGRID) [PMID 35140242]; ARID4B (IntAct/BioGRID) [PMID 35140242]; ATF7IP (IntAct/BioGRID) [PMID 35140242]; ATXN1 (IntAct/BioGRID) [PMID 35140242]; B3GALNT2 (IntAct/BioGRID) [PMID 35140242]; BCOR (IntAct/BioGRID) [PMID 35140242]; BLM (IntAct/BioGRID) [PMID 35140242]; BRMS1L (IntAct/BioGRID) [PMID 35140242]; C7orf50 (IntAct/BioGRID) [PMID 35140242]; CHD3 (IntAct/BioGRID) [PMID 35140242]; CHD6 (IntAct/BioGRID) [PMID 35140242]; CHD7 (IntAct/BioGRID) [PMID 35140242]; CIC (IntAct/BioGRID) [PMID 35140242]; CPVL (IntAct/BioGRID) [PMID 35140242]; CTBP1 (IntAct/BioGRID/HPRD) [PMID 11373277, 24722188, 25416956, 27107012, 35140242]; CTBP2 (IntAct/BioGRID) [PMID 35140242]; CTCF (IntAct/BioGRID) [PMID 35140242]; DAP3 (IntAct/BioGRID) [PMID 35140242]; DDX18 (IntAct/BioGRID) [PMID 35140242]; DDX24 (IntAct/BioGRID) [PMID 35140242]; DDX27 (IntAct/BioGRID) [PMID 35140242]; DDX31 (IntAct/BioGRID) [PMID 35140242].
KLF12 interacts with DDX54 (IntAct/BioGRID) [PMID 35140242]; DDX56 (IntAct/BioGRID) [PMID 35140242]; DHX30 (IntAct/BioGRID) [PMID 35140242]; DMAP1 (IntAct/BioGRID) [PMID 35140242]; DNMT3L (BioGRID) [PMID 24952347]; DYNLT1 (BioGRID) [PMID 26638075]; E2F6 (IntAct/BioGRID) [PMID 35140242]; EBNA1BP2 (IntAct/BioGRID) [PMID 35140242]; EHMT1 (IntAct/BioGRID) [PMID 35140242]; EHMT2 (IntAct/BioGRID/HPRD) [PMID 16189514, 32296183, 35140242]; ELF2 (IntAct/BioGRID) [PMID 35140242]; EMD (IntAct/BioGRID) [PMID 35140242]; EMSY (IntAct/BioGRID) [PMID 35140242]; EP400 (IntAct/BioGRID) [PMID 35140242]; EPC1 (IntAct/BioGRID) [PMID 35140242]; FAU (IntAct/BioGRID) [PMID 35140242]; FHL2 (IntAct/BioGRID) [PMID 32296183, 33961781]; FHL3 (IntAct/BioGRID) [PMID 32296183]; FOXK1 (IntAct/BioGRID) [PMID 35140242]; GABPA (IntAct/BioGRID) [PMID 35140242]; GATAD1 (IntAct/BioGRID) [PMID 35140242]; GATAD2A (IntAct/BioGRID) [PMID 35140242]; GMEB2 (IntAct/BioGRID) [PMID 35140242]; GNL3 (IntAct/BioGRID) [PMID 35140242]; GTF3C1 (IntAct/BioGRID) [PMID 35140242].
KLF12 interacts with GTPBP4 (IntAct/BioGRID) [PMID 35140242]; HIVEP1 (IntAct/BioGRID) [PMID 35140242]; HNRNPUL1 (IntAct/BioGRID) [PMID 35140242]; HP1BP3 (IntAct/BioGRID) [PMID 35140242]; HTT (IntAct) [PMID 32814053]; IDO2 (IntAct/BioGRID) [PMID 28514442, 33961781]; IGF2BP3 (IntAct/BioGRID) [PMID 35140242]; IL15 (IntAct) [PMID 33179750]; IL1RN (IntAct) [PMID 33179750]; IL31 (IntAct) [PMID 33179750]; IMPDH2 (IntAct/BioGRID) [PMID 35140242]; ING1 (IntAct/BioGRID) [PMID 35140242]; KAT14 (IntAct/BioGRID) [PMID 35140242]; KAT2A (IntAct/BioGRID) [PMID 35140242]; KAT2B (IntAct/BioGRID) [PMID 35140242]; KAT5 (IntAct) [PMID 32814053]; KDM2B (IntAct/BioGRID) [PMID 35140242]; KDM5A (IntAct/BioGRID) [PMID 35140242]; KMT2A (IntAct/BioGRID) [PMID 35140242]; KMT2B (IntAct/BioGRID) [PMID 35140242]; KRR1 (IntAct/BioGRID) [PMID 35140242]; L3MBTL2 (IntAct/BioGRID) [PMID 35140242]; L3MBTL3 (IntAct/BioGRID) [PMID 35140242]; LIN54 (IntAct/BioGRID) [PMID 35140242]; LLPH (IntAct/BioGRID) [PMID 35140242].
KLF12 interacts with LMO3 (IntAct) [PMID 32814053]; MBIP (IntAct/BioGRID) [PMID 35140242]; MECOM (IntAct/BioGRID) [PMID 35140242]; MGA (IntAct/BioGRID) [PMID 35140242]; MORC4 (IntAct/BioGRID) [PMID 35140242]; MRPL11 (IntAct/BioGRID) [PMID 35140242]; MRPL2 (IntAct/BioGRID) [PMID 35140242]; MRPL37 (IntAct/BioGRID) [PMID 35140242]; MRPL47 (IntAct/BioGRID) [PMID 35140242]; MRPL49 (IntAct/BioGRID) [PMID 35140242]; MRPL50 (IntAct/BioGRID) [PMID 35140242]; MRPS10 (IntAct/BioGRID) [PMID 35140242]; MRPS11 (IntAct/BioGRID) [PMID 35140242]; MRPS14 (IntAct/BioGRID) [PMID 35140242]; MRPS15 (IntAct/BioGRID) [PMID 35140242]; MRPS16 (IntAct/BioGRID) [PMID 35140242]; MRPS17 (IntAct/BioGRID) [PMID 35140242]; MRPS18B (IntAct/BioGRID) [PMID 35140242]; MRPS18C (IntAct/BioGRID) [PMID 35140242]; MRPS2 (IntAct/BioGRID) [PMID 35140242]; MRPS22 (IntAct/BioGRID) [PMID 35140242]; MRPS23 (IntAct/BioGRID) [PMID 35140242]; MRPS24 (IntAct/BioGRID) [PMID 35140242]; MRPS25 (IntAct/BioGRID) [PMID 35140242]; MRPS26 (IntAct/BioGRID) [PMID 35140242].
KLF12 interacts with MRPS27 (IntAct/BioGRID) [PMID 35140242]; MRPS28 (IntAct/BioGRID) [PMID 35140242]; MRPS31 (IntAct/BioGRID) [PMID 35140242]; MRPS33 (IntAct/BioGRID) [PMID 35140242]; MRPS34 (IntAct/BioGRID) [PMID 35140242]; MRPS35 (IntAct/BioGRID) [PMID 35140242]; MRPS5 (IntAct/BioGRID) [PMID 35140242]; MRPS6 (IntAct/BioGRID) [PMID 35140242]; MRPS7 (IntAct/BioGRID) [PMID 35140242]; MRPS9 (IntAct/BioGRID) [PMID 35140242]; MTA3 (IntAct/BioGRID) [PMID 35140242]; NFIA (IntAct/BioGRID) [PMID 35140242]; NFIB (IntAct/BioGRID) [PMID 35140242]; NOL4 (IntAct/BioGRID) [PMID 35140242]; NOP16 (IntAct/BioGRID) [PMID 35140242]; NOP56 (IntAct/BioGRID) [PMID 35140242]; NR2C1 (IntAct/BioGRID) [PMID 35140242]; NR2C2 (IntAct/BioGRID) [PMID 35140242]; PBRM1 (IntAct/BioGRID) [PMID 35140242]; PCGF1 (IntAct/BioGRID) [PMID 35140242]; PCGF6 (IntAct/BioGRID) [PMID 35140242]; PDCD11 (IntAct/BioGRID) [PMID 35140242]; PHF12 (IntAct/BioGRID) [PMID 35140242]; PPIB (IntAct) [PMID 32814053]; PRDM16 (IntAct/BioGRID) [PMID 35140242].
KLF12 interacts with PRDM2 (IntAct/BioGRID) [PMID 35140242]; PTCD3 (IntAct/BioGRID) [PMID 35140242]; PWP1 (IntAct/BioGRID) [PMID 35140242]; RACGAP1 (IntAct/BioGRID) [PMID 35140242]; RCOR1 (IntAct/BioGRID) [PMID 35140242]; RCOR3 (IntAct/BioGRID) [PMID 35140242]; REXO4 (IntAct/BioGRID) [PMID 35140242]; RFX1 (IntAct/BioGRID) [PMID 35140242]; RNF2 (IntAct/BioGRID) [PMID 35140242]; RPL10 (IntAct) [PMID 35140242]; RPL13A (IntAct/BioGRID) [PMID 35140242]; RPL26 (BioGRID) [PMID 35140242]; RPL26L1 (BioGRID) [PMID 35140242]; RPL28 (IntAct/BioGRID) [PMID 35140242]; RPL35A (IntAct/BioGRID) [PMID 35140242]; RPL39 (BioGRID) [PMID 35140242]; RPL7L1 (IntAct/BioGRID) [PMID 35140242]; RPS24 (IntAct/BioGRID) [PMID 35140242]; RREB1 (IntAct/BioGRID) [PMID 35140242]; RRP15 (IntAct/BioGRID) [PMID 35140242]; RRP1B (IntAct/BioGRID) [PMID 35140242]; RSL1D1 (IntAct/BioGRID) [PMID 35140242]; RYBP (IntAct/BioGRID) [PMID 35140242]; SETD1A (IntAct/BioGRID) [PMID 35140242]; SETDB1 (IntAct) [PMID 32814053].
KLF12 interacts with SMC1A (IntAct/BioGRID) [PMID 35140242]; SMC3 (IntAct/BioGRID) [PMID 35140242]; SSB (IntAct/BioGRID) [PMID 35140242]; SSBP1 (IntAct/BioGRID) [PMID 35140242]; STAU1 (IntAct/BioGRID) [PMID 35140242]; TADA2A (IntAct/BioGRID) [PMID 35140242]; TADA3 (IntAct/BioGRID) [PMID 35140242]; TAF6 (IntAct/BioGRID) [PMID 35140242]; TCTE1 (IntAct) [PMID 26638075]; TFAM (IntAct/BioGRID) [PMID 35140242]; TFDP1 (IntAct/BioGRID) [PMID 35140242]; TFE3 (IntAct/BioGRID) [PMID 35140242]; THAP1 (IntAct/BioGRID) [PMID 25416956]; TLE4 (IntAct/BioGRID) [PMID 35140242]; TPM4 (IntAct/BioGRID) [PMID 35140242]; TRIM25 (BioGRID) [PMID 29117863]; TRPS1 (IntAct/BioGRID) [PMID 35140242]; TRRAP (IntAct/BioGRID) [PMID 35140242]; USP7 (IntAct/BioGRID) [PMID 35044719]; VIRMA (BioGRID) [PMID 29507755]; VPS72 (IntAct/BioGRID) [PMID 35140242]; WDR5 (IntAct/BioGRID) [PMID 35140242]; WIZ (IntAct/BioGRID) [PMID 35140242]; YWHAG (IntAct) [PMID 32814053]; YY1 (IntAct/BioGRID) [PMID 35140242].
KLF12 interacts with ZBTB14 (IntAct/BioGRID) [PMID 35140242]; ZBTB9 (IntAct/BioGRID) [PMID 35140242]; ZEB1 (IntAct/BioGRID) [PMID 35140242]; ZEB2 (IntAct/BioGRID) [PMID 35140242]; ZHX1 (IntAct/BioGRID) [PMID 35140242]; ZHX2 (IntAct/BioGRID) [PMID 35140242]; ZHX3 (IntAct/BioGRID) [PMID 35140242]; ZKSCAN4 (IntAct/BioGRID) [PMID 35140242]; ZMYM2 (IntAct/BioGRID) [PMID 35140242]; ZMYM3 (IntAct/BioGRID) [PMID 35140242]; ZNF131 (IntAct/BioGRID) [PMID 35140242]; ZNF148 (IntAct/BioGRID) [PMID 35140242]; ZNF217 (IntAct/BioGRID) [PMID 35140242]; ZNF281 (IntAct/BioGRID) [PMID 35140242]; ZNF512 (IntAct/BioGRID) [PMID 35140242]; ZNF512B (IntAct/BioGRID) [PMID 35140242]; ZNF516 (IntAct/BioGRID) [PMID 35140242]; ZNF536 (IntAct/BioGRID) [PMID 35140242]; ZNF644 (IntAct/BioGRID) [PMID 35140242]; ZZZ3 (IntAct/BioGRID) [PMID 35140242].